PFOCR Pathway Figure Associations 2023
Organism: Homo sapiens
Source: Harmonizome

PMC3193407__F1: EGF, EGFR, LPA
  NFKB activation by the canonical pathway (Pathway Figure Optical Character Recognition, )
PMC2650802__F7: PCNA, RAD17, RFC1
  The Elg1-RFC Clamp-Loading Complex Performs a Role in Sister Chromatid Cohesion (Pathway Figure Optical Character Recognition, )
PMC3183400__F4: IL6R, IRS1, SOCS3, STAT3, TYR
  New Insights into insulin resistance in the diabetic heart (Pathway Figure Optical Character Recognition, )
PMC2134905__F2: BAX, CDKN1A, IGF1, IGFBP3
  The p53 pathway and IGFBP3 (Pathway Figure Optical Character Recognition, )
PMC1502426__F1: LRAT, RPE, RPE65
  Chromophore regeneration in vertebrate and invertebrate photoreceptors (Pathway Figure Optical Character Recognition, )
PMC2682028__F9: ACAT2, ACLY, FDPS, LOX, MVD
  Changes in metabolism in Prx1-Cre; PORlox/lox limb bud cells and levels of cholesterol (Pathway Figure Optical Character Recognition, )
PMC2917385__F1: EGFR, MTOR, PTEN
  Tumor Microenvironment in Non-Small Cell Lung Cancer (Pathway Figure Optical Character Recognition, )
PMC2784899__F7: ASIP, ATRN, MB, MC1R, MGRN1, MITF
  Model to account for responsiveness to cAMP level in activation but not inactivation of eumelanin synthesis (Pathway Figure Optical Character Recognition, )
PMC2724002__F2: GLI1, GLI2, GLI3, SHH
  Controlling Hair Follicle Signaling Pathways through Polyubiquitination (Pathway Figure Optical Character Recognition, )
PMC2808158__F7: IL4R, IRS2, JAK1, JAK3, TRAF6
  Schematic summary of effect of IL-4 priming on phagocytic and secretory capacities of MΦs (Pathway Figure Optical Character Recognition, )
PMC2664745__F1: BDNF, CDK5, KIF17
  Molecular and cellular biology of enhanced cognition (Pathway Figure Optical Character Recognition, )
PMC3149098__F6: AR, BTC, MAFK, MCAM, PIR
  GProX Pathway Analysis of the Cellular Response to EGF Stimulation (Pathway Figure Optical Character Recognition, )
PMC2731241__F1: CAT, CLP1, RYR1
  Modeling Molecular and Cellular Aspects of Human Disease using the Nematode Caenorhabditis elegans (Pathway Figure Optical Character Recognition, )
PMC3206369__F1: INPP4B, MTOR, PI3, PTEN, RHEB, TSC2
  Primary phosphatases function as tumor suppressors and their signaling pathways (Pathway Figure Optical Character Recognition, )
PMC2584013__F25: ATF4, ATF6, BAX, TRAF2, TRB
  ER stress and ROS in NAFLD/NASH (Pathway Figure Optical Character Recognition, )
PMC3148240__F1: EGF, EGFR, PTEN, SRC
  Simulating EGFR-ERK Signaling Control by Scaffold Proteins KSR and MP1 Reveals Differential Ligand-Sensitivity Co-Regulated by Cbl-CIN85 and Endophilin (Pathway Figure Optical Character Recognition, )
PMC2223843__F2: IRF3, TAB2, TAB3, TLR3
  TLR3 signaling pathways (Pathway Figure Optical Character Recognition, )
PMC1885990__F1: CDK4, E2F4, HDAC1, MYB, SUV39H1
  Scheme depicting a molecular pathway by which cell-cycle-related molecules promote cell death in neurons in development and disease (Pathway Figure Optical Character Recognition, )
PMC2893543__F4: CD27, CD28, CD40, CD70, CTLA4, ICOS
  Schematic overview of costimulatory receptors and their ligands (Pathway Figure Optical Character Recognition, )
PMC2936065__F2: HTR1B, LRP5, TPH1
  The Lrp5-dependent regulation of bone formation through inhibition of tph1 expression and 5-HT synthesis in enterochromaffin cells (Pathway Figure Optical Character Recognition, )
PMC2575612__F4: DAO, MKKS, MOK, MPI, POR
  Inter-individual mRNA expression variances in the mitogen-activated protein kinase (MAPK) signaling pathway in rheumatoid arthritis (RA) compared with normal control (NC) (Pathway Figure Optical Character Recognition, )
PMC2706143__F3: ATF4, ATF6, CASP12, CASP3, CASP9, TRAF2
  Endoplasmic Reticulum and the Unfolded Protein Response (Pathway Figure Optical Character Recognition, )
PMC2633485__F8: EGFR, GRB2, SRC
  Proposed mechanism of PDGF signaling in the lens epithelial cells (Pathway Figure Optical Character Recognition, )
PMC1698527__F10: ATM, ATR, TAF1, TAF2, TAF3, TAF4
  Model for the transduction of DNA damage signals to the splicing machinery (Pathway Figure Optical Character Recognition, )
PMC3047603__F3: CYP11A1, HSD17B3, HSD3B2, RDH5, SRD5A1
  CYP17 inhibitors for prostate cancer therapy (Pathway Figure Optical Character Recognition, )
PMC2908764__F3: KIT, ROBO1, ROBO2, SEMA3B, SEMA3F
  Molecular cues controlling the pathway choices at the Drosophila and vertebrate midline (Pathway Figure Optical Character Recognition, )
PMC3055988__F2: KCND2, KCNK2, SCN10A, STAT3, TRPV1
  Further implications of G-/GM-CSF-induced JAK-STAT signaling in peripheral sensory neurons (Pathway Figure Optical Character Recognition, )
PMC3005738__F1: CYP2B6, CYP2C19, CYP2C9, CYP2D6, CYP3A4, SULT1A1
  Metabolic pathway of tamoxifen (Pathway Figure Optical Character Recognition, )
PMC2950652__F2: CTIF, ELF2, ELF3, MAGOH, PABPC1, PDCD4
  Pioneer Round of Translation: Features and Functions (Pathway Figure Optical Character Recognition, )
